# mmu-miR-301a-3p

Organism: Mus musculus
Source: Enrichr library miRTarBase 2017
Set type: experimentally supported targets of a microRNA
Resource: http://mirtarbase.mbc.nctu.edu.tw/

Genes (18):
- Acbd5 (acyl-Coenzyme A binding domain containing 5)
- Arrdc3 (arrestin domain containing 3)
- Chrna7 (cholinergic receptor, nicotinic, alpha polypeptide 7)
- Fgfr1op2 (FGFR1 oncogene partner 2)
- Homez (homeodomain leucine zipper-encoding gene)
- Inpp5e (inositol polyphosphate-5-phosphatase E)
- Irf1 (interferon regulatory factor 1)
- Kdm2a (lysine (K)-specific demethylase 2A)
- Map3k12 (mitogen-activated protein kinase kinase kinase 12)
- Nfia (nuclear factor I/A)
- Nkrf (NF-kappaB repressing factor)
- Pias3 (protein inhibitor of activated STAT 3)
- Pten (phosphatase and tensin homolog)
- Rhod (ras homolog family member D)
- Snx27 (sorting nexin family member 27)
- Socs5 (suppressor of cytokine signaling 5)
- Timp2 (tissue inhibitor of metalloproteinase 2)
- Tmem25 (transmembrane protein 25)
